Organism: Xenopus laevis
Source: Alliance of Genome Resources disease annotations
Evidence codes: IEA electronic annotation

Associated genes (2):
- serpini1.L (serpin family I member 1 L homeolog): implicated via orthology, IEA based on SERPINI1 (Hsa)
- serpini1.S (serpin family I member 1 S homeolog): implicated via orthology, IEA based on SERPINI1 (Hsa)

Disease: familial encephalopathy with neuroserpin inclusion bodies
A neurodegenerative disease that is characterized by intraneuronal inclusions of mutant neuroserpin resulting in progressive encephalopathy, dementia and seizures and has material basis in a mutation in the SERPINI1 gene inherited in an in autosomal dominant pattern.
Identifier: DOID:0050831
Synonyms: familial dementia with neuroserpin inclusion bodies; familial encephalopathy with Collins bodies; FENIB; SERPINI1-related disorder
Parent terms: is a autosomal dominant disease; is a Nervous System Heredodegenerative Disorders; is a Myoclonic Epilepsies
